GO term: dihydrolipoamide branched chain acyltransferase activity
Species: Mus musculus
Database: Gene Ontology annotations
Description: Catalysis of the reaction: N(6)-[(R)-dihydrolipoyl]-L-lysyl-[protein] + 2-methylpropanoyl-CoA = N(6)-[(R)-S(8)-2-methylpropanoyldihydrolipoyl]-L-lysyl-[protein] + CoA. In addition to transferring the 2-methylpropanoyl group when acting on the oxoacid corresponding with valine, this activity also transfers the 3-methylbutanoyl and S-2-methylbutanoyl groups when acting on the oxo acids corresponding with leucine and isoleucine.
Identifier: GO:0043754
Synonyms: dihydrolipoamide branched chain transacylase activity; enzyme-dihydrolipoyllysine:2-methylpropanoyl-CoA S-(2-methylpropanoyl)transferase activity
Parent terms: is a acyltransferase activity, transferring groups other than amino-acyl groups
Aspect: molecular function
Evidence codes: IBA biological aspect of ancestor; IEA electronic annotation; IMP mutant phenotype; ISS sequence or structural similarity

Genes annotated directly (1):
- Dbt (dihydrolipoamide branched chain transacylase E2): enables, IMP (part of L-isoleucine catabolic process; occurs in mitochondrial matrix) PMID:16579849; IMP (part of L-leucine catabolic process; occurs in mitochondrial matrix) PMID:16579849; IMP (part of L-valine catabolic process; occurs in mitochondrial matrix) PMID:16579849; IEA; 2 more
